Gene list: PMC7377892-aging-12-103384-s003..xlsx-UP-locomotion-Gene Name
Species: Homo sapiens
Database: Enrichr library Rummagene signatures
Study: PMC7377892
Set type: gene sets mined from supplementary tables of open-access papers
Resource: https://rummagene.com/

Labelled up (29):
- B4GAT1 (beta-1,4-glucuronyltransferase 1)
- CCN1 (cellular communication network factor 1)
- CDH2 (cadherin 2)
- COL1A2 (collagen type I alpha 2 chain)
- COL3A1 (collagen type III alpha 1 chain)
- CTHRC1 (collagen triple helix repeat containing 1)
- CXCL1 (C-X-C motif chemokine ligand 1)
- CXCL2 (C-X-C motif chemokine ligand 2)
- CXCL3 (C-X-C motif chemokine ligand 3)
- DCN (decorin)
- EXT1 (exostosin glycosyltransferase 1)
- GPC1 (glypican 1)
- INHBA (inhibin subunit beta A)
- LOXL2 (lysyl oxidase like 2)
- MATN2 (matrilin 2)
- MMP14 (matrix metallopeptidase 14)
- MYH9 (myosin heavy chain 9)
- NRP1 (neuropilin 1)
- PDGFD (platelet derived growth factor D)
- POSTN (periostin)
- PROCR (protein C receptor)
- SERPINE1 (serpin family E member 1)
- SERPINE2 (serpin family E member 2)
- SERPINF1 (serpin family F member 1)
- SPOCK1 (SPARC (osteonectin), cwcv and kazal like domains proteoglycan 1)
- SPON2 (spondin 2)
- SRPX2 (sushi repeat containing protein X-linked 2)
- TIMP1 (TIMP metallopeptidase inhibitor 1)
- VCAN (versican)
